PARP1
Homo sapiens, miEAA, miRTarBase mature

microRNAs (78):
- hsa-miR-365b-5p
- hsa-miR-4775
- hsa-miR-619-3p
- hsa-miR-7851-3p
- hsa-miR-193b-3p
- hsa-miR-4650-3p
- hsa-miR-577
- hsa-miR-4475
- hsa-miR-3529-5p
- hsa-miR-302e
- hsa-miR-365a-5p
- hsa-miR-4670-3p
- hsa-miR-8073
- hsa-miR-520e-3p
- hsa-miR-129-1-3p
- hsa-miR-379-5p
- hsa-miR-454-3p
- hsa-miR-1301-3p
- hsa-miR-130a-3p
- hsa-miR-335-5p
- hsa-miR-339-5p
- hsa-miR-6770-5p
- hsa-miR-21-5p
- hsa-miR-1229-5p
- hsa-miR-3128
- hsa-miR-302d-3p
- hsa-miR-520b-3p
- hsa-miR-130b-3p
- hsa-miR-221-5p
- hsa-miR-302a-3p
- hsa-miR-3123
- hsa-miR-580-3p
- hsa-miR-6809-5p
- hsa-miR-555
- hsa-miR-128-3p
- hsa-miR-129-2-3p
- hsa-miR-874-3p
- hsa-miR-1253
- hsa-miR-31-5p
- hsa-miR-302c-3p
- hsa-miR-1225-5p
- hsa-miR-375-3p
- hsa-miR-4687-5p
- hsa-miR-520d-3p
- hsa-miR-301b-3p
- hsa-miR-615-3p
- hsa-miR-520c-3p
- hsa-miR-1225-3p
- hsa-miR-708-5p
- hsa-miR-3925-5p
- hsa-miR-3666
- hsa-miR-125b-5p
- hsa-miR-484
- hsa-miR-301a-3p
- hsa-miR-6779-3p
- hsa-miR-4799-5p
- hsa-miR-4536-5p
- hsa-miR-149-5p
- hsa-miR-4451
- hsa-miR-3189-3p
- hsa-miR-302b-3p
- hsa-miR-373-3p
- hsa-miR-519b-3p
- hsa-miR-30b-5p
- hsa-miR-4295
- hsa-miR-519c-3p
- hsa-miR-519a-3p
- hsa-let-7a-5p
- hsa-miR-520a-3p
- hsa-miR-6077
- hsa-miR-216b-5p
- hsa-miR-7-5p
- hsa-miR-4696
- hsa-miR-93-3p
- hsa-miR-223-3p
- hsa-miR-372-3p
- hsa-miR-6079
- hsa-miR-1303
